Organism: Mus musculus
Source: Alliance of Genome Resources curated wild-type expression
Aspect: anatomical structure

Genes expressed here (438):
- Naga: (TS23, RNA in situ) PMID:21267068
- Sik3: (TS26, immunohistochemistry) PMID:22318228
- Dcx: (TS28, immunohistochemistry) PMID:17897623
- Faap100: (TS23, RNA in situ) PMID:21267068
- Unc5cl: (TS23, RNA in situ) PMID:21267068
- Atf3: (TS23, RNA in situ) PMID:21267068
- Mmp13: (TS26, RNA in situ) PMID:24948603; (TS26, RNA in situ) PMID:7768998; 2 more
- Mir218-1: (TS23, RNA in situ) PMID:21267068
- Tnfsf9: (TS23, RNA in situ) PMID:21267068
- Cul7: (TS23, RNA in situ) PMID:21267068
- Cadps2: (TS23, RNA in situ) PMID:21267068
- Tex48 (testis expressed 48): (TS23, RNA in situ) PMID:21267068
- Elmo3: (TS23, RNA in situ) PMID:21267068
- Mir93: (TS23, RNA in situ) PMID:21267068
- Fzr1: (TS23, RNA in situ) PMID:21267068
- Mir499: (TS23, RNA in situ) PMID:21267068
- Papss2: (TS23, RNA in situ) PMID:21267068
- Esr1: (TS24, immunohistochemistry) PMID:18513276; (TS23, immunohistochemistry) PMID:18513276; 2 more
- Msmp: (TS23, RT-PCR) PMID:29174564
- Arsb: (TS23, RNA in situ) PMID:21267068
- Alox5ap: (TS23, RT-PCR) PMID:29174564
- Rap1gap: (TS23, RNA in situ) PMID:21267068
- Phospho1: (TS23, RNA in situ) PMID:21267068
- Gaa: (TS23, RNA in situ) PMID:21267068
- Sult1c2: (TS23, RNA in situ) PMID:21267068
- Smad5: (TS23, immunohistochemistry) PMID:25155999
- Rab11fip4: (TS23, RNA in situ) PMID:21267068
- Mir140: (TS23, RNA in situ) PMID:21267068
- Ucma: (TS24, RNA in situ) PMID:17707622; (TS26, RNA in situ) PMID:17707622; 1 more
- Rgs7: (TS23, RNA in situ) PMID:21267068
- Rflna: (TS23, RNA in situ) PMID:21267068
- Mir484 (microRNA 484): (TS23, RNA in situ) PMID:21267068
- Tmem119: (TS28, northern) PMID:20025746; (TS23, RNA in situ) PMID:20025746; 2 more
- Gpc1: (TS23, RNA in situ) PMID:21267068
- Apba2: (TS23, RNA in situ) PMID:21267068
- Ecrg4: (TS23, RNA in situ) PMID:21267068
- Ramp1: (TS23, RNA in situ) PMID:21267068
- Lypd10: (TS23, RNA in situ) PMID:21267068
- Loxl3: (TS23, RNA in situ) PMID:21267068
- Sox9: (TS26, western) PMID:27012200; (TS23, immunohistochemistry) PMID:24155239; 5 more
- Ccdc88c: (TS23, RNA in situ) PMID:21267068
- Natd1: (TS23, RNA in situ) PMID:21267068
- Mettl22: (TS23, RNA in situ) PMID:21267068
- Ccn4: (TS23, RNA in situ) PMID:21267068
- Mir770: (TS23, RNA in situ) PMID:21267068
- Tcam1: (TS23, RNA in situ) PMID:21267068
- Cfh: (TS23, RNA in situ) PMID:21267068
- P4ha3: (TS23, RNA in situ) PMID:21267068
- Mir763 (microRNA 763): (TS23, RNA in situ) PMID:21267068
- Plod1: (TS23, RNA in situ) PMID:21267068
- Pecam1: (TS23, immunohistochemistry) PMID:11165481
- Mir331: (TS23, RNA in situ) PMID:21267068
- Mmp8 (matrix metallopeptidase 8): (TS23, RT-PCR) PMID:29174564
- Stfa3 (stefin A3): (TS23, RT-PCR) PMID:29174564
- Igsf10: (TS23, RNA in situ) PMID:21267068
- Prg4: (TS26, RNA in situ) PMID:20978074
- Slc22a6: (TS23, RNA in situ) PMID:21267068
- Inhba: (TS23, RT-PCR) PMID:29174564
- Col11a1: (TS23, RNA in situ) PMID:9560475; (TS23, RNA in situ) PMID:21267068
- Col1a2: (TS23, immunohistochemistry) PMID:22155508; (TS23, immunohistochemistry) PMID:9880236; 3 more
- Tnfsf12: (TS23, RNA in situ) PMID:21267068
- Clca3a1: (TS23, RNA in situ) PMID:21267068
- Timp1: (TS23, RNA in situ) PMID:2120112
- 2310057M21Rik: (TS23, RNA in situ) PMID:21267068
- Klk7: (TS23, RNA in situ) PMID:21267068
- Vill: (TS23, RNA in situ) PMID:21267068
- Frmd8: (TS23, RNA in situ) PMID:21267068
- Mir503: (TS23, RNA in situ) PMID:21267068
- Adam32: (TS23, RNA in situ) PMID:21267068
- Bcl9l: (TS23, RNA in situ) PMID:21267068
- Plcd1 (phospholipase C, delta 1): (TS23, RNA in situ) PMID:21267068
- Ltbr: (TS23, RNA in situ) PMID:21267068
- Slc8a3: (TS23, RNA in situ) PMID:21267068
- Slc35b2: (TS23, RNA in situ) PMID:21267068
- Pop4: (TS23, RNA in situ) PMID:21267068
- Tnfrsf12a (tumor necrosis factor receptor superfamily, member 12a): (TS23, RNA in situ) PMID:21267068
- Mir509: (TS23, RNA in situ) PMID:21267068
- Esrra: (TS25, RNA in situ) PMID:9178750; (TS23, RNA in situ) PMID:9178750
- Cenps: (TS23, RNA in situ) PMID:21267068
- Col11a2: (TS23, RNA in situ) PMID:9560475; (TS23, RNA in situ) PMID:19097194
- Cep152: (TS23, RNA in situ) PMID:21267068
- Rps6: (TS24, immunohistochemistry) PMID:24948603; (TS23, immunohistochemistry) PMID:24948603
- Pik3c3: (TS23, RNA in situ) PMID:21267068
- Slc34a1: (TS23, RNA in situ) PMID:21267068
- Frzb: (TS25, RNA in situ) PMID:9178261
- Chsy3: (TS24, RNA in situ) PMID:17145758; (TS26, RT-PCR) PMID:29287114
- Chad: (TS23, RNA in situ) PMID:21267068
- Ubxn10: (TS23, RNA in situ) PMID:21267068
- Lpar4: (TS23, RNA in situ) PMID:21267068
- Grem1 (gremlin 1, DAN family BMP antagonist): (TS23, RNA in situ) PMID:21267068
- Dnajc18: (TS23, RNA in situ) PMID:21267068
- Mir676: (TS23, RNA in situ) PMID:21267068
- Pdc: (TS23, RNA in situ) PMID:21267068
- Ccl27a: (TS23, RNA in situ) PMID:21267068
- Synpo: (TS23, RNA in situ) PMID:21267068
- Tbx15: (TS24, RNA in situ) PMID:15652702; (TS23, RNA in situ) PMID:15652702; 1 more
- Pcsk6: (TS23, RNA in situ) PMID:21267068
- Reg4: (TS23, RNA in situ) PMID:21267068
- Mir326: (TS23, RNA in situ) PMID:21267068
- Mir505: (TS23, RNA in situ) PMID:21267068
- Bmp3: (TS26, RNA in situ) PMID:10465785; (TS23, RNA in situ) PMID:11165481
- Steap3 (STEAP family member 3): (TS23, RNA in situ) PMID:21267068
- Pdzrn4: (TS23, RNA in situ) PMID:21267068
- Mir697: (TS23, RNA in situ) PMID:21267068
- Fgfr3: (TS24, RNA in situ) PMID:11702786
- Timp2: (TS23, RNA in situ) PMID:11165481
- Fam167a: (TS23, RNA in situ) PMID:21267068
- Shc2: (TS23, RNA in situ) PMID:21267068
- Tnc: (TS23, RNA in situ) PMID:21267068
- Magi1: (TS23, RNA in situ) PMID:21267068
- Crispld1: (TS23, RNA in situ) PMID:21267068
- Dnm3os: (TS23, knock-in reporter) PMID:18985749
- Zfp469: (TS23, RNA in situ) PMID:21267068
- Foxi1: (TS23, RNA in situ) PMID:21267068
- Pth1r: (TS24, RNA in situ) PMID:19906842; (TS24, RNA in situ) PMID:11702786; 5 more
- Ndufv2: (TS23, RNA in situ) PMID:21267068
- Stk36: (TS23, RNA in situ) PMID:21267068
- Tsga10ip: (TS23, RNA in situ) PMID:21267068
- Htra1: (TS23, RNA in situ) PMID:21267068
- Tcof1: (TS23, RNA in situ) PMID:21267068
- U2af1: (TS23, RNA in situ) PMID:21267068
- A530013C23Rik: (TS23, RNA in situ) PMID:21267068
- Mir511: (TS23, RNA in situ) PMID:21267068
- Haus4: (TS23, RNA in situ) PMID:21267068
- Hspa1b: (TS23, immunohistochemistry) PMID:9880236
- Cdh13: (TS23, RNA in situ) PMID:21267068
- Slc7a5: (TS26, RNA in situ) PMID:22719050
- Acp5: (TS23, RT-PCR) PMID:29174564; (TS23, RNA in situ) PMID:21267068
- Ptprv: (TS24, knock-in reporter) PMID:15042706; (TS23, RNA in situ) PMID:21267068
- Prrx1: (TS24, immunohistochemistry) PMID:18198333; (TS25, RT-PCR) PMID:18198333
- Marchf2: (TS23, RNA in situ) PMID:21267068
- Bglap: (TS27, RNA in situ) PMID:22155508; (TS23, RT-PCR) PMID:29174564; 8 more
- Caly: (TS23, RNA in situ) PMID:21267068
- Mmp2: (TS23, RNA in situ) PMID:11165481
- Pdx1: (TS23, RNA in situ) PMID:21267068
- Alpl: (TS23, RNA in situ) PMID:21267068; (TS23, RT-PCR) PMID:29174564
- Dpt: (TS23, RNA in situ) PMID:21267068
- Ifitm5: (TS23, RT-PCR) PMID:29174564; (TS23, immunohistochemistry) PMID:18442316
- Timp3: (TS23, RNA in situ) PMID:11165481
- Tmem97: (TS23, RNA in situ) PMID:21267068
- Peli2: (TS23, RNA in situ) PMID:21267068
- Nans: (TS23, RNA in situ) PMID:21267068
- Smad2 (SMAD family member 2): (TS23, immunohistochemistry) PMID:25155999
- Ets2: (TS23, RNA in situ) PMID:21267068
- Smim14: (TS23, RNA in situ) PMID:21267068
- Mir320: (TS23, RNA in situ) PMID:21267068
- Cd248: (TS23, RNA in situ) PMID:21267068
- Mir539: (TS23, RNA in situ) PMID:21267068
- Pop5: (TS23, RNA in situ) PMID:21267068
- Ceacam1: (TS23, RNA in situ) PMID:2133556; (TS26, RNA in situ) PMID:2133556
- Il17rc: (TS23, RNA in situ) PMID:21267068
- Tyrp1: (TS23, RNA in situ) PMID:21267068
- Zfp521: (TS23, RNA in situ) PMID:19095088; (TS28, immunohistochemistry) PMID:19095088
- Gprin1 (G protein-regulated inducer of neurite outgrowth 1): (TS23, RNA in situ) PMID:21267068
- Alox5: (TS23, RT-PCR) PMID:29174564
- Mir671: (TS23, RNA in situ) PMID:21267068
- Mir532: (TS23, RNA in situ) PMID:21267068
- Twsg1: (TS23, RNA in situ) PMID:16905550; (TS27, immunohistochemistry) PMID:16905550; 2 more
- Gpa33: (TS23, RNA in situ) PMID:21267068
- Cnot7: (TS23, RNA in situ) PMID:21267068
- Slc16a2: (TS26, RNA in situ) PMID:22719050
- Fzd9 (frizzled class receptor 9): (TS23, RNA in situ) PMID:21267068
- Mia: (TS23, RNA in situ) PMID:21267068
- Loxl4: (TS23, RNA in situ) PMID:21267068
- Bmp5: (TS23, RNA in situ) PMID:21267068
- Kazald1: (TS24, immunohistochemistry) PMID:18757743
- Rsph1 (radial spoke head 1 homolog (Chlamydomonas)): (TS23, RNA in situ) PMID:21267068
- Fancc: (TS27, RNA in situ) PMID:8789444
- Mmp14: (TS25, RNA in situ) PMID:9325265; (TS23, RNA in situ) PMID:11165481
- Bglap2: (TS23, immunohistochemistry) PMID:31246957; (TS23, immunohistochemistry) PMID:32144802; 8 more
- Tcp1 (t-complex protein 1): (TS23, immunohistochemistry) PMID:9880236
- Fam174b: (TS23, RNA in situ) PMID:21267068
- Mir292: (TS23, RNA in situ) PMID:21267068
- Col9a1: (TS23, RNA in situ) PMID:21267068; (TS26, RNA in situ) PMID:8952549
- Rarg: (TS23, RNA in situ) PMID:21267068
- Nrp2: (TS23, RNA in situ) PMID:11165481
- Slc39a14: (TS23, RNA in situ) PMID:21267068
- Pkdcc: (TS24, RNA in situ) PMID:23792766; (TS23, RNA in situ) PMID:19097194
- Cdh12: (TS23, RNA in situ) PMID:21267068
- E330013P04Rik: (TS23, RNA in situ) PMID:21267068
- Nr4a3: (TS23, RT-PCR) PMID:29174564
- Mir291b: (TS23, RNA in situ) PMID:21267068
- Flt1: (TS26, RT-PCR) PMID:22318228; (TS23, RNA in situ) PMID:11165481
- Cd59a: (TS23, RNA in situ) PMID:21267068
- Spp1: (TS24, RNA in situ) PMID:11969258; (TS23, RNA in situ) PMID:11969258; 4 more
- Hspa8: (TS23, immunohistochemistry) PMID:9880236
- Tes (testin LIM domain protein): (TS23, RNA in situ) PMID:21267068
- Podn: (TS23, RNA in situ) PMID:21267068
- Sox5: (TS24, RNA in situ) PMID:11792318
- Fmod: (TS23, RNA in situ) PMID:21267068
- Smad3: (TS23, immunohistochemistry) PMID:25155999
- Krt27: (TS23, RNA in situ) PMID:21267068
- Mir700: (TS23, RNA in situ) PMID:21267068
- Pcdhb10: (TS23, RNA in situ) PMID:21267068
- Smad1: (TS23, immunohistochemistry) PMID:25155999
- Tmem132d (transmembrane protein 132D): (TS23, RNA in situ) PMID:21267068
- Lars1: (TS23, RNA in situ) PMID:21267068
- Slc39a1: (TS23, RNA in situ) PMID:10610721
- Scn5a: (TS23, RNA in situ) PMID:21267068
- Cpm: (TS23, RNA in situ) PMID:21267068
- Cdkl4 (cyclin dependent kinase like 4): (TS23, RNA in situ) PMID:21267068
- Yap1: (TS25, immunohistochemistry) PMID:38141609
- Creb3l1: (TS23, RNA in situ) PMID:21267068
- Ccl27al: (TS23, RNA in situ) PMID:21267068
- Zc3h18: (TS23, RNA in situ) PMID:21267068
- Mir218-2: (TS23, RNA in situ) PMID:21267068
- Bhlhb9: (TS23, RNA in situ) PMID:21267068
- Itga11: (TS23, RNA in situ) PMID:21267068
- Cadm2: (TS23, RNA in situ) PMID:21267068
- Cebpz: (TS23, RNA in situ) PMID:21267068
- Cd44: (TS23, RNA in situ) PMID:21267068
- Dad1: (TS23, RNA in situ) PMID:21267068
- Plekhb1: (TS23, RNA in situ) PMID:21267068
- Wscd2: (TS23, RNA in situ) PMID:21267068
- Ifi205: (TS23, RNA in situ) PMID:21267068
- Mospd2: (TS23, RNA in situ) PMID:21267068
- Pcdhga12: (TS23, RNA in situ) PMID:21267068
- Adam12: (TS23, RNA in situ) PMID:21267068
- Id2: (TS24, immunohistochemistry) PMID:19175360
- Fgfrl1: (TS23, RNA in situ) PMID:21267068
- Skint4: (TS23, RNA in situ) PMID:21267068
- Deaf1: (TS23, RNA in situ) PMID:21267068
- Matn1 (matrilin 1, cartilage matrix protein): (TS23, RNA in situ) PMID:21267068; (TS23, immunohistochemistry) PMID:11102754; 1 more
- Metrnl: (TS23, RNA in situ) PMID:21267068
- Fbln7: (TS23, RNA in situ) PMID:21267068
- Jdp2: (TS23, RNA in situ) PMID:21267068
- Mir291a: (TS23, RNA in situ) PMID:21267068
- Arhgap27: (TS23, RNA in situ) PMID:21267068
- Chst5: (TS23, RNA in situ) PMID:21267068
- Mvp: (TS23, RNA in situ) PMID:21267068
- Rspo1: (TS25, RNA in situ) PMID:17035101
- Wwp2: (TS23, RNA in situ) PMID:21267068
- Mir501: (TS23, RNA in situ) PMID:21267068
- Kdr: (TS23, RNA in situ) PMID:11165481
- Colec12: (TS23, RNA in situ) PMID:21267068
- Dct: (TS23, RNA in situ) PMID:21267068
- Tgfbi: (TS23, RNA in situ) PMID:21267068
- Cyb561d2: (TS23, RNA in situ) PMID:21267068
- Upk2: (TS23, RNA in situ) PMID:21267068
- Trps1: (TS23, RNA in situ) PMID:21267068
- Hsp90ab1: (TS23, immunohistochemistry) PMID:9880236
- Ism1: (TS23, RNA in situ) PMID:21267068
- Pebp4: (TS23, RNA in situ) PMID:21267068
- Nrf1: (TS23, RNA in situ) PMID:21267068
- Olfml2b: (TS23, RNA in situ) PMID:21267068
- Dmp1: (TS23, RNA in situ) PMID:21267068
- Entpd3: (TS23, RNA in situ) PMID:21267068
- BC039771: (TS23, RNA in situ) PMID:21267068
- Tbcc: (TS23, RNA in situ) PMID:21267068
- Aoc1l3: (TS23, RNA in situ) PMID:21267068
- Mir540: (TS23, RNA in situ) PMID:21267068
- Thy1: (TS23, RNA in situ) PMID:21267068
- Foxp2: (TS23, RNA in situ) PMID:21267068
- Lyz3: (TS23, RNA in situ) PMID:21267068
- Mir615: (TS23, RNA in situ) PMID:21267068
- Sgms2: (TS23, RNA in situ) PMID:21267068
- Suz12: (TS23, RNA in situ) PMID:21267068
- Pthlh (parathyroid hormone-like peptide): (TS24, RNA in situ) PMID:11702786
- Klf9: (TS23, RNA in situ) PMID:21267068
- Gdf6: (TS23, RNA in situ) PMID:12915490
- Copb1: (TS23, RNA in situ) PMID:21267068
- Kdelr2: (TS23, RNA in situ) PMID:21267068
- Hdac5: (TS25, RNA in situ) PMID:15990875
- Tmc1: (TS23, RNA in situ) PMID:21267068
- Unc5a: (TS23, RNA in situ) PMID:21267068
- Cit: (TS23, RNA in situ) PMID:21267068
- Csgalnact1: (TS24, RNA in situ) PMID:17145758; (TS27, RT-PCR) PMID:21148564; 1 more
- Actrt2: (TS23, RNA in situ) PMID:21267068
- Itpr3: (TS23, RNA in situ) PMID:21267068
- Cd200: (TS23, RNA in situ) PMID:21267068
- Hs3st1: (TS23, RNA in situ) PMID:21267068
- Man1a: (TS23, RNA in situ) PMID:21267068
- Lhx4 (LIM homeobox protein 4): (TS23, RNA in situ) PMID:21267068
- Acsbg1: (TS23, RNA in situ) PMID:21267068
- Hif1a: (TS27, immunohistochemistry) PMID:19906842; (TS26, RT-PCR) PMID:22318228
- Oas1a (2'-5' oligoadenylate synthetase 1A): (TS23, RNA in situ) PMID:21267068
- Zfp553: (TS23, RNA in situ) PMID:21267068
- Sost (sclerostin): (TS23, RT-PCR) PMID:29174564
- Stmn3: (TS23, RNA in situ) PMID:21267068
- Crygd: (TS23, RNA in situ) PMID:21267068
- Cops7b: (TS23, RNA in situ) PMID:21267068
- Tut7: (TS23, RNA in situ) PMID:21267068
- Atp6v0a2: (TS23, RNA in situ) PMID:21267068
- Clmb (calcimembrin): (TS23, RNA in situ) PMID:21267068
- P3h4: (TS23, RNA in situ) PMID:21267068
- Spmip6: (TS23, RNA in situ) PMID:21267068
- Itga10: (TS23, RNA in situ) PMID:21267068
- Hck: (TS23, RNA in situ) PMID:21267068
- Chpf2: (TS26, RT-PCR) PMID:29287114; (TS24, RNA in situ) PMID:17145758
- Adrm1: (TS23, RNA in situ) PMID:21267068
- Hspb1: (TS23, immunohistochemistry) PMID:9880236
- Klf10 (Kruppel-like transcription factor 10): (TS23, immunohistochemistry) PMID:32144802
- Aqp1: (TS23, RNA in situ) PMID:21267068
- Ribc2: (TS23, RNA in situ) PMID:21267068
- P3h1: (TS23, RNA in situ) PMID:21267068
- Smpd3: (TS23, immunohistochemistry) PMID:27325675; (TS23, RNA in situ) PMID:21267068
- Tnfsf4: (TS23, RNA in situ) PMID:21267068
- Cytl1: (TS23, RNA in situ) PMID:21267068
- Cdc5l: (TS25, immunohistochemistry) PMID:34298017
- Mir375: (TS23, RNA in situ) PMID:21267068
- Pcna: (TS25, immunohistochemistry) PMID:34298017; (TS24, immunohistochemistry) PMID:11702786; 1 more
- Col2a1: (TS24, RNA in situ) PMID:18779865; (TS24, RNA in situ) PMID:19906842; 20 more
- Stard3nl: (TS23, RNA in situ) PMID:21267068
- Cd70: (TS23, RNA in situ) PMID:21267068
- Ndrg2 (N-myc downstream regulated gene 2): (TS23, RNA in situ) PMID:21267068
- Col4a6: (TS23, RNA in situ) PMID:21267068
- Commd9: (TS23, RNA in situ) PMID:21267068
- Fam163b: (TS23, RNA in situ) PMID:21267068
- Nexmif: (TS23, RNA in situ) PMID:21267068
- Ttc16: (TS23, RNA in situ) PMID:21267068
- Serpinh1: (TS23, immunohistochemistry) PMID:9880236; (TS26, immunohistochemistry) PMID:9880238
- Wee1: (TS25, immunohistochemistry) PMID:34298017
- Emp3: (TS23, RNA in situ) PMID:21267068
- Kcnmb1: (TS23, RNA in situ) PMID:21267068
- Capn6: (TS24, knock-in reporter) PMID:23935533
- Dcbld1: (TS23, RNA in situ) PMID:21267068
- Tmc5: (TS23, RNA in situ) PMID:21267068
- Mir721 (microRNA 721): (TS23, RNA in situ) PMID:21267068
- Mir300: (TS23, RNA in situ) PMID:21267068
- Wnt5a: (TS23, RNA in situ) PMID:12538525
- Matn3: (TS24, immunohistochemistry) PMID:11102754; (TS23, immunohistochemistry) PMID:11102754
- Gpld1: (TS24, immunohistochemistry) PMID:15946906; (TS23, immunohistochemistry) PMID:15946906
- Rspo3: (TS25, RNA in situ) PMID:17035101
- Foxp1: (TS23, RNA in situ) PMID:21267068
- Wdpcp: (TS28, RT-PCR) PMID:34225660
- Matn2: (TS24, immunohistochemistry) PMID:11102754
- Cgref1: (TS23, RNA in situ) PMID:21267068
- Mdfi: (TS23, RNA in situ) PMID:21267068
- Cyfip2: (TS23, RNA in situ) PMID:21267068
- Prex1: (TS23, RNA in situ) PMID:21267068
- Panx3: (TS23, RNA in situ) PMID:21267068
- Tmsb15l: (TS23, RNA in situ) PMID:21267068
- Rspry1: (TS26, immunohistochemistry) PMID:26365341
- Enpp1: (TS26, RT-PCR) PMID:22318228
- Hmga2: (TS23, RNA in situ) PMID:21267068
- Zfp932: (TS23, RNA in situ) PMID:21267068
- Atf4: (TS24, immunohistochemistry) PMID:19906842
- Slc10a7: (TS24, RNA in situ) PMID:31191616; (TS28, RNA in situ) PMID:30082715
- Cpxm1: (TS24, RNA in situ) PMID:10073577
- Hpse: (TS23, RNA in situ) PMID:21267068
- Nom1: (TS23, RNA in situ) PMID:21267068
- Eln: (TS23, RNA in situ) PMID:21267068
- Ihh: (TS24, RNA in situ) PMID:11792318; (TS24, RNA in situ) PMID:11702786; 15 more
- Csgalnact2: (TS24, RNA in situ) PMID:17145758; (TS26, RT-PCR) PMID:29287114; 1 more
- Mir493: (TS23, RNA in situ) PMID:21267068
- Comp: (TS26, immunohistochemistry) PMID:11052496
- Col10a1 (collagen, type X, alpha 1): (TS23, immunohistochemistry) PMID:23652029; (TS23, immunohistochemistry) PMID:31246957; 24 more
- Stk35: (TS23, RNA in situ) PMID:21267068
- Tnn: (TS25, RNA in situ) PMID:17395156
- Fkbp9: (TS23, RNA in situ) PMID:21267068
- Mvk: (TS23, RNA in situ) PMID:21267068
- Slc36a2: (TS23, RNA in situ) PMID:21267068
- Mir434: (TS23, RNA in situ) PMID:21267068
- Ank: (TS26, RT-PCR) PMID:22318228; (TS23, RNA in situ) PMID:12056852; 1 more
- Prob1: (TS23, RNA in situ) PMID:21267068
- Smagp: (TS23, RNA in situ) PMID:21267068
- Smad9: (TS23, immunohistochemistry) PMID:25155999
- Mapk8ip2: (TS23, RNA in situ) PMID:21267068
- Noa1: (TS23, RNA in situ) PMID:21267068
- Rit1: (TS23, RNA in situ) PMID:21267068
- Ctnnb1: (TS26, western) PMID:27012200
- Ehd4: (TS23, RNA in situ) PMID:21267068
- Mir350: (TS23, RNA in situ) PMID:21267068
- Tnmd: (TS23, RNA in situ) PMID:21267068
- Asap1: (TS23, immunohistochemistry) PMID:31246957
- Fcgrt: (TS23, RNA in situ) PMID:21267068
- Acot6: (TS23, RNA in situ) PMID:21267068
- Chpf: (TS26, RT-PCR) PMID:29287114; (TS24, RNA in situ) PMID:17145758
- Ndufb11b: (TS23, RNA in situ) PMID:21267068
- Dkk3: (TS23, RNA in situ) PMID:21267068
- Gpr19: (TS23, RNA in situ) PMID:21267068
- E130006D01Rik: (TS23, RNA in situ) PMID:21267068
- Ccn2: (TS23, RNA in situ) PMID:21267068
- Acan: (TS23, RNA in situ) PMID:17952091; (TS26, RT-PCR) PMID:29287114; 2 more
- Gucy1a1: (TS23, RNA in situ) PMID:21267068
- Ncmap: (TS23, RNA in situ) PMID:21267068
- Casp3: (TS27, immunohistochemistry) PMID:23652029; (TS23, immunohistochemistry) PMID:23792766
- Wnt5b: (TS23, RNA in situ) PMID:12538525
- Rspo2 (R-spondin 2): (TS25, RNA in situ) PMID:17035101
- Ing4: (TS23, RNA in situ) PMID:21267068
- Plcg2: (TS23, RNA in situ) PMID:21267068
- Pde1b (phosphodiesterase 1B, Ca2+-calmodulin dependent): (TS23, RNA in situ) PMID:21267068
- Vegfa: (TS23, RNA in situ) PMID:11165481; (TS26, RT-PCR) PMID:22318228
- Trmt10a: (TS23, RNA in situ) PMID:21267068
- H2-T22: (TS23, RNA in situ) PMID:21267068
- Srprb: (TS23, RNA in situ) PMID:21267068
- Epas1: (TS26, RT-PCR) PMID:22318228
- Sp7: (TS23, immunohistochemistry) PMID:30530524; (TS23, RT-PCR) PMID:29174564
- Cfap119: (TS23, RNA in situ) PMID:21267068
- Trpv4: (TS23, RNA in situ) PMID:21267068
- Calcr: (TS23, RT-PCR) PMID:9886862
- Plxdc2: (TS23, RNA in situ) PMID:21267068
- C1qtnf7: (TS23, RNA in situ) PMID:21267068
- Chsy1: (TS24, RNA in situ) PMID:17145758; (TS26, RT-PCR) PMID:29287114
- Mir497: (TS23, RNA in situ) PMID:21267068
- Ibsp: (TS24, RNA in situ) PMID:11792318; (TS23, RT-PCR) PMID:29174564; 1 more
- Slc16a10: (TS26, RNA in situ) PMID:22719050
- Gdf10: (TS23, RNA in situ) PMID:21267068
- Gxylt2: (TS23, RNA in situ) PMID:21267068
- Nrp1: (TS23, RNA in situ) PMID:11165481
- Cd40lg: (TS23, RNA in situ) PMID:21267068
- Sdc4: (TS23, RNA in situ) PMID:21267068
- Mir668: (TS23, RNA in situ) PMID:21267068
- Brpf3: (TS23, RNA in situ) PMID:21267068
- Cd36: (TS23, RNA in situ) PMID:21267068
- Runx2 (runt related transcription factor 2): (TS25, knock-in reporter) PMID:10072783; (TS23, immunohistochemistry) PMID:12086466; 9 more
- Kif5a: (TS23, RNA in situ) PMID:21267068
- Irx5 (Iroquois homeobox 5): (TS23, RNA in situ) PMID:21267068
- Tcp11l2: (TS23, RNA in situ) PMID:21267068
- Zcchc3: (TS23, RNA in situ) PMID:21267068
- Tmem50b: (TS23, RNA in situ) PMID:21267068
- Dlx3: (TS28, RT-PCR) PMID:24948010; (TS24, knock-in reporter) PMID:24948010
- Ssr1: (TS23, RNA in situ) PMID:21267068
- Tnfaip1: (TS23, RNA in situ) PMID:21267068
- Ptgs2: (TS23, western) PMID:29174564; (TS23, RT-PCR) PMID:29174564
- Tmc3: (TS23, RNA in situ) PMID:21267068
- Pfkfb3: (TS23, RNA in situ) PMID:21267068
- Rspo4: (TS23, RNA in situ) PMID:17035101; (TS25, RNA in situ) PMID:17035101
- Mir34c: (TS23, RNA in situ) PMID:21267068
- Gli1 (GLI-Kruppel family member GLI1): (TS23, RNA in situ) PMID:21267068; (TS24, RNA in situ) PMID:20920500; 2 more
- Satb2: (TS23, RNA in situ) PMID:21267068
- Runx3: (TS23, RNA in situ) PMID:11969258; (TS23, RNA in situ) PMID:21267068
- Col24a1: (TS24, RNA in situ) PMID:12874293; (TS23, RNA in situ) PMID:21267068
- Retnlg: (TS23, RT-PCR) PMID:29174564
- Ppfibp2: (TS23, RNA in situ) PMID:21267068
- Stx11: (TS23, RNA in situ) PMID:21267068
- Cthrc1: (TS23, RNA in situ) PMID:21267068
- Epyc: (TS23, RNA in situ) PMID:21267068
- Apc2: (TS23, RNA in situ) PMID:21267068
- Ebi3: (TS23, RNA in situ) PMID:21267068
- Fam91a1: (TS23, RNA in situ) PMID:21267068
- Grm4: (TS23, RNA in situ) PMID:21267068
- Nepn: (TS24, immunohistochemistry) PMID:18757743
- Mir34b: (TS23, RNA in situ) PMID:21267068
- Ptch1: (TS26, RNA in situ) PMID:10465785; (TS26, RT-PCR) PMID:29287114; 2 more
- Hs3st3a1: (TS23, RNA in situ) PMID:21267068
- Col1a1: (TS28, immunohistochemistry) PMID:22155508; (TS25, immunohistochemistry) PMID:29174564; 14 more
- Mmp9: (TS24, RNA in situ) PMID:11702786; (TS23, RNA in situ) PMID:11165481; 1 more

Further genes annotated to more specific terms (3):
- Hapln1 (hyaluronan and proteoglycan link protein 1)
- Hdac4 (histone deacetylase 4)
- Mef2c (myocyte enhancer factor 2C)

Structure: humerus
Identifier: EMAPA:19106
Parent terms: is a forelimb long bone; is a upper arm bone; is a shoulder bone; part of upper arm
Child terms with annotated genes: head of humerus (3); humerus epiphysis (7)
